Gene set: neurotrophin signaling pathway
Species: Homo sapiens
Database: Harmonizome dataset GO Biological Process Annotations 2025
Description: A series of molecular signals initiated by the binding of a neurotrophin to a receptor on the surface of a target cell, and ending with regulation of a downstream cellular process, e.g. transcription. Neurotrophins are a family of secreted growth factors that induce the survival, development, and function of neurons. (Gene Ontology, GO_0038179)
Link: http://amigo.geneontology.org/amigo/term/GO:0038179
Set type: biological process
Association: gene-biological process associations from curated gene annotations
Measurement: association by literature curation

Genes (17):
- BCAR1 (BCAR1 scaffold protein, Cas family member)
- NTRK1 (neurotrophic receptor tyrosine kinase 1)
- BDNF (brain derived neurotrophic factor)
- CASP3 (caspase 3)
- RAPGEF1 (Rap guanine nucleotide exchange factor 1)
- DDIT4 (DNA damage inducible transcript 4)
- RAP1A (RAP1A, member of RAS oncogene family)
- ZFYVE27 (zinc finger FYVE-type containing 27)
- NTF3 (neurotrophin 3)
- NGF (nerve growth factor)
- NTF4 (neurotrophin 4)
- MAGI2 (membrane associated guanylate kinase, WW and PDZ domain containing 2)
- DOCK3 (dedicator of cytokinesis 3)
- RAPGEF2 (Rap guanine nucleotide exchange factor 2)
- HAP1 (huntingtin associated protein 1)
- KIDINS220 (kinase D interacting substrate 220)
- SORT1 (sortilin 1)
